HZ-166
Homo sapiens, Probes & Drugs

Targets (5):
- GABRA1 (gamma-aminobutyric acid type A receptor subunit alpha1): cellular pActivity 6.52
- GABRA3 (gamma-aminobutyric acid type A receptor subunit alpha3): cellular pActivity 6.18
- GABRA5 (gamma-aminobutyric acid type A receptor subunit alpha5): cellular pActivity 7.09
- GABRB3 (gamma-aminobutyric acid type A receptor subunit beta3): cellular pActivity 7.09
- GABRG2 (gamma-aminobutyric acid type A receptor subunit gamma2): cellular pActivity 7.09
